ERLIN1 (Homo sapiens): relations recorded in curated interaction databases

ERLIN1 interacts with ADRA1D (IntAct/BioGRID) [PMID 18468998]; AGR3 (IntAct/BioGRID) [PMID 25416956, 32296183]; AHCY (IntAct) [PMID 28877994]; AMFR (IntAct/BioGRID) [PMID 21343306, 22119785, 32614325]; ANLN (BioGRID) [PMID 31586073]; APEX2 (IntAct/BioGRID) [PMID 30021884]; ARHGEF7 (BioGRID) [PMID 32203420]; ASB11 (BioGRID) [PMID 24337577]; ASXL1 (BioGRID) [PMID 32683582]; BAD (IntAct/BioGRID) [PMID 31980649]; BAG6 (BioGRID) [PMID 35271311]; BNIP2 (IntAct/BioGRID) [PMID 32296183]; BRCA1 (BioGRID) [PMID 34591612]; C6orf120 (IntAct/BioGRID) [PMID 28514442, 33961781]; CANX (IntAct/BioGRID) [PMID 29568061, 35271311]; CCDC47 (BioGRID) [PMID 35271311]; CD177 (IntAct) [PMID 21193407]; CDC42 (BioGRID) [PMID 31871319]; CFTR (IntAct/BioGRID) [PMID 17110338, 26618866, 36012204]; CHCHD6 (BioGRID) [PMID 22939629]; CHMP2A (BioGRID) [PMID 22939629]; CIT (BioGRID) [PMID 31586073]; CLEC16A (BioGRID) [PMID 36538041]; CLN6 (IntAct) [PMID 30177828]; COPA (BioGRID) [PMID 35271311].
ERLIN1 interacts with COPB2 (BioGRID) [PMID 35271311]; COPE (BioGRID) [PMID 35271311]; COQ8A (IntAct/BioGRID) [PMID 32707033]; COX15 (IntAct/BioGRID) [PMID 29128334]; CPT1A (BioGRID) [PMID 22939629]; CTNNB1 (BioGRID) [PMID 27684187]; CTTN (IntAct) [PMID 28877994]; CUL7 (BioGRID) [PMID 24711643]; DBN1 (IntAct/BioGRID) [PMID 26496610]; DDRGK1 (BioGRID) [PMID 32807901]; DEPDC1B (IntAct/BioGRID) [PMID 32203420]; DISC1 (IntAct/BioGRID) [PMID 29961565]; DUSP3 (IntAct/BioGRID) [PMID 28514442, 33961781]; DUSP7 (BioGRID) [PMID 28675297]; DYNC1I2 (BioGRID) [PMID 28718761]; E2F1 (BIND) [PMID 12808131]; EDEM1 (BioGRID) [PMID 32423001]; EDEM3 (BioGRID) [PMID 28366632]; EMC1 (BioGRID) [PMID 27342126]; EMC4 (BioGRID) [PMID 27342126]; ERLIN2 (IntAct/BioGRID) [PMID 19240031, 21343306, 22119785, 22690709, 22939629, 24217618 and 2 more]; ESR1 (IntAct/BioGRID) [PMID 31527615]; FA2H (IntAct/BioGRID) [PMID 25416956, 32296183]; FAF2 (IntAct/BioGRID) [PMID 22119785]; FANCD2 (BioGRID) [PMID 31180492].
ERLIN1 interacts with FBXO6 (BioGRID) [PMID 22268729, 32409323]; FBXW8 (BioGRID) [PMID 31343991]; FGFR4 (IntAct/BioGRID) [PMID 35384245]; GOLT1B (IntAct/BioGRID) [PMID 26496610]; GOPC (BioGRID) [PMID 33961781]; HLA-DRA (BioGRID) [PMID 33961781]; HNF4A (BIND) [PMID 14988562]; HSPA8 (BioGRID) [PMID 32687490]; HSPB1 (BioGRID) [PMID 30669930]; INSIG1 (BioGRID) [PMID 24217618]; ISG15 (BioGRID) [PMID 33024031]; ITPR1 (BioGRID) [PMID 19240031, 35568199]; JUN (IntAct) [PMID 25609649]; KIF14 (BioGRID) [PMID 31586073]; KISS1R (IntAct) [PMID 18772143]; LIN28A (IntAct) [PMID 34816099]; LMBR1L (BioGRID) [PMID 31073040]; LOXL2 (BioGRID) [PMID 31409639]; LRRC59 (BioGRID) [PMID 34079125]; LRRK2 (IntAct/BioGRID) [PMID 31046837]; MAD2L2 (BioGRID) [PMID 30154076]; MAX (BIND) [PMID 12808131]; MICALL2 (BioGRID) [PMID 36307841]; MMGT1 (BioGRID) [PMID 27342126]; MRPS12 (BioGRID) [PMID 32877691].
ERLIN1 interacts with MYC (BIND/BioGRID) [PMID 12808131, 29467282, 36424410]; MYEF2 (IntAct/BioGRID) [PMID 26496610]; NAPA (IntAct) [PMID 28877994]; NAPG (IntAct) [PMID 28877994]; NDUFA12 (BioGRID) [PMID 22939629]; NIN (BioGRID) [PMID 28718761]; NR2C2 (BioGRID) [PMID 30463901]; NTRK1 (BioGRID) [PMID 25921289]; NTRK3 (IntAct/BioGRID) [PMID 32707033]; OSBPL8 (BioGRID) [PMID 35271311]; P2RY6 (IntAct/BioGRID) [PMID 30833792]; PDIA4 (BioGRID) [PMID 34079125]; PHB1 (BioGRID) [PMID 27025967]; PHGDH (IntAct) [PMID 28877994]; PINK1 (IntAct/BioGRID) [PMID 30021884]; PKN2 (IntAct/BioGRID) [PMID 26496610]; PLEKHA4 (BioGRID) [PMID 31091453]; PLEKHA7 (IntAct) [PMID 28877994]; PRC1 (BioGRID) [PMID 31586073]; PRKN (BioGRID) [PMID 35509820]; PTPN1 (BioGRID) [PMID 28675297]; RAB7A (IntAct/BioGRID) [PMID 26496610]; RAB8A (IntAct) [PMID 26824392]; RAC1 (BioGRID) [PMID 31871319]; RAF1 (BioGRID) [PMID 36244648].
ERLIN1 interacts with RALY (BioGRID) [PMID 22939629]; RBFA (IntAct/BioGRID) [PMID 32296183]; RHOA (IntAct/BioGRID) [PMID 31871319, 31980649]; RHOB (BioGRID) [PMID 31871319]; RHOBTB1 (BioGRID) [PMID 31871319]; RHOH (BioGRID) [PMID 31871319]; RIPK2 (IntAct/BioGRID) [PMID 32707033, 34152391]; RND2 (BioGRID) [PMID 31871319]; RNF139 (BioGRID) [PMID 21343306]; RNF170 (IntAct/BioGRID) [PMID 28514442, 32614325, 33961781]; RNF185 (BioGRID) [PMID 32614325, 32738194, 33961781]; RNF4 (BioGRID) [PMID 29180619]; RNF5 (BioGRID) [PMID 32614325]; RPGRIP1L (IntAct/BioGRID) [PMID 26638075]; RPN1 (IntAct) [PMID 28877994]; RPRD1B (IntAct) [PMID 28877994]; RPS6KL1 (IntAct/BioGRID) [PMID 32707033]; RPSA (IntAct) [PMID 28877994]; RRBP1 (IntAct) [PMID 28877994]; RSPRY1 (IntAct) [PMID 28877994]; SAFB (IntAct) [PMID 28877994]; SDC4 (IntAct) [PMID 28877994]; SEC13 (IntAct) [PMID 28877994]; SEC22A (IntAct/BioGRID) [PMID 25416956, 32296183]; SEC23A (IntAct/BioGRID) [PMID 28877994, 32296183].
ERLIN1 interacts with SEC23B (IntAct) [PMID 28877994]; SEC24C (IntAct) [PMID 28877994]; SEH1L (IntAct) [PMID 28877994]; SEMA7A (IntAct) [PMID 28877994]; SEPHS1 (IntAct) [PMID 28877994]; SEPTIN2 (IntAct) [PMID 28877994]; SEPTIN7 (IntAct) [PMID 28877994]; SERPINH1 (IntAct) [PMID 28877994]; SET (IntAct) [PMID 28877994]; SETD1A (IntAct) [PMID 28877994]; SF1 (IntAct) [PMID 28877994]; SFPQ (IntAct) [PMID 28877994]; SGF29 (IntAct) [PMID 28877994]; SGTA (IntAct) [PMID 28877994]; SH3GL1 (IntAct) [PMID 28877994]; SH3KBP1 (IntAct) [PMID 28877994]; SHKBP1 (IntAct) [PMID 28877994]; SIPA1L3 (IntAct) [PMID 28877994]; SLBP (IntAct) [PMID 28877994]; SLC15A3 (IntAct/BioGRID) [PMID 30833792]; SLC16A11 (IntAct) [PMID 28666119]; SMN1 (IntAct) [PMID 28877994]; SMN2 (IntAct) [PMID 28877994]; SMTN (IntAct) [PMID 28877994]; SNRNP70 (IntAct) [PMID 28877994].
ERLIN1 interacts with SNW1 (IntAct) [PMID 28877994]; SNX9 (IntAct) [PMID 28877994]; SOAT1 (BioGRID) [PMID 33961781]; SORBS1 (IntAct) [PMID 28877994]; SORBS2 (IntAct) [PMID 28877994]; SPINT1 (IntAct) [PMID 28877994]; SPRTN (BioGRID) [PMID 33567341]; SPTAN1 (IntAct) [PMID 28877994]; SPTBN1 (IntAct) [PMID 28877994]; SQSTM1 (IntAct/BioGRID) [PMID 28877994, 33545068]; SRC (IntAct) [PMID 28877994]; SRRM2 (IntAct) [PMID 28877994]; SRRT (IntAct) [PMID 28877994]; SSR1 (IntAct) [PMID 28877994]; SSR3 (BioGRID) [PMID 22939629]; STOM (IntAct/BioGRID) [PMID 27173435]; STOML2 (IntAct) [PMID 28877994]; STON2 (IntAct) [PMID 28877994]; SUZ12 (BioGRID) [PMID 24457600]; SYVN1 (IntAct/BioGRID) [PMID 21343306, 22119785]; TAF1 (BIND) [PMID 12808131]; TAP2 (BioGRID) [PMID 35961308]; TGOLN2 (BioGRID) [PMID 35696571]; TMEM106B (BioGRID) [PMID 33545068]; TMEM192 (BioGRID) [PMID 33545068].
ERLIN1 interacts with TMEM199 (IntAct/BioGRID) [PMID 25416956]; TMEM259 (BioGRID) [PMID 32738194]; TMEM41B (BioGRID) [PMID 30352685]; TMEM63B (IntAct/BioGRID) [PMID 26496610]; TMPO (BioGRID) [PMID 28902428]; TMUB1 (BioGRID) [PMID 33961781, 35961308]; TMUB2 (IntAct/BioGRID) [PMID 28514442, 33961781]; TRAF6 (IntAct) [PMID 14743216]; TRIM25 (BioGRID) [PMID 29117863]; TRIM37 (BioGRID) [PMID 33194618]; TRIM67 (BioGRID) [PMID 36215168]; UBAC2 (IntAct/BioGRID) [PMID 22119785]; UBC (IntAct/BioGRID) [PMID 16196087, 26496610]; UNC93B1 (IntAct/BioGRID) [PMID 30833792]; USO1 (IntAct/BioGRID) [PMID 30021884]; VAPA (IntAct/BioGRID) [PMID 26496610, 35271311]; VAPB (BioGRID) [PMID 35271311]; VCAM1 (IntAct) [PMID 22623428]; VCP (BioGRID) [PMID 29599191, 35271311]; VDAC1 (IntAct/BioGRID) [PMID 29128334]; WWOX (BioGRID) [PMID 30619736]; XRCC3 (IntAct/BioGRID) [PMID 26496610]; ZRANB1 (BioGRID) [PMID 35944360].
ERLIN1 is in a complex with ERLIN2 (IntAct/CORUM) [PMID 14681455, 19240031, 21610068, 34572057]; RNF170 (CORUM) [PMID 21610068].